Gene list: oxidoreductase activity, acting on paired donors, with incorporation or reduction of molecular oxygen, NAD(P)H as one donor, and incorporation of one atom of oxygen (GO:0016709)
Species: Danio rerio
Database: FishEnrichr library GO Molecular Function 2018
Set type: genes annotated to a Gene Ontology molecular function

Genes (25):
- cadm1b (cell adhesion molecule 1b)
- ch25h (cholesterol 25-hydroxylase)
- ch25hl1
- ch25hl2 (cholesterol 25-hydroxylase like 2)
- cyp27b1 (cytochrome P450 family 27 subfamily B member 1)
- cyp46a1.1 (cytochrome P450 family 46 subfamily A member 1, tandem duplicate 1)
- cyp46a1.5 (cytochrome P450, family 46, subfamily A, polypeptide 1, tandem duplicate 5)
- cyp7a1 (cytochrome P450 family 7 subfamily A member 1)
- faxdc2 (fatty acid hydroxylase domain containing 2)
- fmo5 (flavin containing dimethylaniline monoxygenase 5)
- kmo (kynurenine 3-monooxygenase)
- mical1 (microtubule associated monooxygenase, calponin and LIM domain containing 1)
- mical3a (microtubule associated monooxygenase, calponin and LIM domain containing 3a)
- mical3b (microtubule associated monooxygenase, calponin and LIM domain containing 3b)
- msmo1 (methylsterol monooxygenase 1)
- mtrr (5-methyltetrahydrofolate-homocysteine methyltransferase reductase)
- ndor1 (NADPH dependent diflavin oxidoreductase 1)
- nos1 (nitric oxide synthase 1 (neuronal))
- nos2a (nitric oxide synthase 2a, inducible)
- nos2b (nitric oxide synthase 2b, inducible)
- pora (P450 (cytochrome) oxidoreductase a)
- porb (P450 (cytochrome) oxidoreductase b)
- si:dkey-239i20
- sqlea (squalene epoxidase a)
- ubiad1 (UbiA prenyltransferase domain containing 1)
